intermediate labellar taste bristle I-a
Drosophila melanogaster, Alliance of Genome Resources curated wild-type expression

Intermediate (bitter-sensitive) labellar taste bristle that detects a narrow range of bitter stimuli, with greater responses to denatonium benzoate, berberine chloride, lobeline hydrochloride, sparteine sulfate salt and escin (Weiss et al., 2011). These are found on the anterior half of the labellum (Weiss et al., 2011).

Identifier: FBbt:00048164
Synonyms: I-a sensillum; narrow bitter-sensitive labellar taste bristle I-a
Parent terms: is a intermediate labellar taste bristle

Genes expressed here (14):
- Gr64e (Gustatory receptor 64e): (adult stage, in situ reporter)
- Gr61a (Gustatory receptor 61a): (adult stage, in situ reporter) PMID:25702577
- Gr39a (Gustatory receptor 39a): (adult stage, in situ reporter); (adult stage, in situ reporter) PMID:21262465
- Gr5a (Gustatory receptor 5a): (adult stage, in situ reporter)
- Gr66a (Gustatory receptor 66a): (adult stage, in situ reporter) PMID:21262465; (adult stage, in situ reporter); 1 more
- Gr64f (Gustatory receptor 64f): (adult stage, in situ reporter)
- Ir94e (Ionotropic receptor 94e): (adult stage, in situ reporter) PMID:25123314
- Gr8a (Gustatory receptor 8a): (adult stage, in situ reporter) PMID:22279227
- Ir56a (Ionotropic receptor 56a): (adult stage, in situ reporter) PMID:25123314
- Gr89a (Gustatory receptor 89a): (adult stage, in situ reporter); (adult stage, in situ reporter) PMID:21262465
- Gr32a (Gustatory receptor 32a): (adult stage, in situ reporter); (adult stage, in situ reporter) PMID:21262465
- Gr28b (Gustatory receptor 28b): (adult stage, in situ reporter) PMID:21262465; (adult stage, in situ reporter)
- Gr33a (Gustatory receptor 33a): (adult stage, in situ reporter); (adult stage, in situ reporter) PMID:21262465
- Gr59c (Gustatory receptor 59c): (adult stage, in situ reporter); (adult stage, in situ reporter) PMID:21262465
